# PMC4970827-CAS-107-609-s005.xlsx-Sheet1-Supplementary Table S4 IPA Analysis Of Up-Stream Regulators In CD44v9 And CD44v9- HCCs

Organism: Homo sapiens
Source: Enrichr library Rummagene signatures
Set type: gene sets mined from supplementary tables of open-access papers
Resource: https://rummagene.com/

Labelled up (12):
CCN5 E2F1 EGFR FGF2 HNF4A IL1A IL1B IL6 OGA TGFB1 TGFBR2 VEGFA

Study: PMC4970827
